Cell type: Conventional dendritic cell 2(cDC2), Kidney
Species: Homo sapiens
Database: CellMarker 2.0
Papers: Kidney dendritic cells: fundamental biology and functional roles in health and disease. Nature reviews. Nephrology 2020 (PMID 32372062) | Identification of kidney injury released circulating osteopontin as causal agent of respiratory failure. Science advances 2022 (PMID 35213222)
Tissue: Kidney
Condition: normal

Marker genes (6):
- CD1C (CD1c molecule): review (PMID 32372062)
- Cd209a: experiment (PMID 35213222)
- FcεRI: review (PMID 32372062)
- ITGAM (integrin subunit alpha M): review (PMID 32372062)
- ITGAX (integrin subunit alpha X): review (PMID 32372062)
- MHCclass II: review (PMID 32372062)
